Set: cation channel activity (GO:0005261)
Species: Caenorhabditis elegans
Database: WormEnrichr library GO Molecular Function AutoRIF Predicted zscore
Set type: genes predicted for the term from their co-expression with genes already linked to it

Genes (200):
tpa-1, nca-2, plc-1, unc-104, seb-3, klp-4, dgk-5, DH11.5, npr-2, rpy-1, sbt-1, nep-11, lge-1, mgl-2, dop-1, abts-3, mfsd-6, unc-64, jip-1, slo-2, dgk-1, ZC581.9, cdka-1, cca-1, gbb-2,
unc-36, snt-4, trp-1, cpna-5, snt-1, trk-1, tom-1, rimb-1, dlk-1, gar-1, frm-3, T13H5.1, lec-3, dyn-1, gbb-1, npr-16, glr-5, twk-43, pde-4, nep-21, mgl-3, ncx-4, egl-2, F57C7.4, F54G2.1,
saeg-1, W05H12.1, tmc-1, aat-5, glb-25, exp-2, lgc-39, unc-41, kcc-2, pdfr-1, T28D6.5, rgs-6, che-12, H10E21.5, sad-1, F28E10.1, kin-29, qui-1, tyra-3, cha-1, unc-80, frpr-9, unc-14, gar-2, rhgf-1,
daf-37, egl-21, unc-73, unc-25, ilcr-1, camt-1, tax-6, lgc-56, pll-1, acy-1, clip-1, npr-28, cal-4, unc-1, unc-77, glb-24, nlp-14, olrn-1, kin-2, unc-2, shl-1, VM106R.1, lim-9, egl-8, pdf-1,
dop-5, unc-79, nrsn-1, cab-1, inx-1, rbf-1, kvs-3, slo-1, madd-4, acy-2, K02F2.5, syd-1, marc-5, gnrr-4, K09E4.4, npr-3, unc-103, unc-18, glc-3, C26D10.6, H01G02.3, avr-14, F10E7.9, prhg-1, unc-13,
egl-10, gpa-7, flp-9, gpcp-1, aexr-3, scd-2, ZK265.7, twk-17, jnk-1, W05F2.7, cla-1, tbc-16, nep-26, shk-1, K05F1.6, jph-1, ida-1, lgc-58, kin-1, H11E01.3, tag-180, arcp-1, unc-7, ubc-17, srsy-2,
unc-58, ccb-1, ceh-18, lev-10, lron-5, aex-3, pitp-1, unc-43, nhr-1, F20D6.8, eat-4, unc-10, nssp-70, bug-1, rab-3, pde-1, flp-1, F21D12.3, C03H5.6, frm-8, tbc-8, dmsr-1, unc-9, ckr-2, F19C6.3,
twk-2, egl-19, clh-2, mec-18, mec-1, trp-2, kcnl-3, gcy-28, F32B5.7, T12A7.2, hif-1, amt-3, apt-9, nrx-1, pghm-1, lfi-1, ptl-1, mpz-1, kcnl-1, lin-14, sipa-1, dop-2, cest-19, dmsr-8, sol-1
